Organism: Homo sapiens
Source: Harmonizome dataset GWASdb SNP-Disease Associations
Set type: disease
Association: gene-disease associations by manual GWAS curation
Measurement: genetic association by data aggregation from genome-wide association and other genetic association studies

Genes (13):
KCNJ6 SYT1 BICD1 SGIP1 UGDH ST6GALNAC3 LIAS RPL9 ARHGAP8 AGBL1 SPINDOC RIPOR2 CAMK1D

Gene set: substance-induced psychosis
Link: http://jjwanglab.org/gwasdb/gwasdb2/gwasdb2/go_trait/DOID:8646
